GO term: positive regulation of natural killer cell proliferation
Species: Mus musculus
Database: Gene Ontology annotations
Description: Any process that activates or increases the frequency, rate or extent of natural killer cell proliferation.
Identifier: GO:0032819
Synonyms: positive regulation of NK cell proliferation; up regulation of natural killer cell proliferation; up-regulation of natural killer cell proliferation; upregulation of natural killer cell proliferation
Parent terms: is a positive regulation of natural killer cell activation; is a regulation of natural killer cell proliferation; is a positive regulation of lymphocyte proliferation
Regulates: positively regulates natural killer cell proliferation
Aspect: biological process
Evidence codes: IDA direct assay; IEA electronic annotation; IMP mutant phenotype; ISO sequence orthology

Genes annotated directly (6):
- Cd244a (CD244 molecule A): involved in, IMP PMID:15905190
- Il12b (interleukin 12b): involved in, IEA; ISO
- Il23a (interleukin 23, alpha subunit p19): involved in, IEA; ISO
- Il18 (interleukin 18): involved in, IEA; ISO
- Stat5b (signal transducer and activator of transcription 5B): acts upstream of or within, IMP (positively regulates natural killer cell proliferation) PMID:9841920
- Il15 (interleukin 15): acts upstream of or within, IDA (positively regulates natural killer cell proliferation) PMID:14607906

Genes annotated directly: involved in, ISO (5):
- Il12a (interleukin 12a)
- Il12rb1 (interleukin 12 receptor, beta 1)
- Il12rb2 (interleukin 12 receptor, beta 2)
- Jak2 (Janus kinase 2)
- Tyk2 (tyrosine kinase 2)
